Gene list: COLO-829
Species: Homo sapiens
Database: Harmonizome dataset COSMIC Cell Line Gene CNV Profiles
Description: disease: malignant melanoma (Cell Line Ontology, CLO_0002563)
Set type: cell line
Association: gene-cell line associations by copy number variation of gene across cell lines
Measurement: copy number variation by microarray

Low copy number (6):
TMPRSS11E, RHD, OR2T11, OR2T10, DMD, BTNL3
